# CCAR2 (cell cycle and apoptosis regulator 2) (part 3 of 3)

Organism: Homo sapiens
Source: GTRD 20.06
Method: at least one ChIP-seq meta-cluster of the factor in the promoter, -1000 to +100 bp from the transcription start site

Bound genes, continued:
OSCAR OSER1 OSER1-DT OSGEP OSGEPL1 OSGIN1 OSMR OTOA OTUB2 OTUD3 OTUD4 OTUD7A OTUD7B OVCA2 OXA1L OXA1L-DT OXNAD1 OXR1 OXSM OXSR1 P2RX6 P2RY6 P3H1 P3H3 P3H4
P4HA1 P4HB P4HTM PA2G4 PABIR1 PABPC1 PABPN1 PACC1 PACRG PACSIN2 PACSIN3 PAFAH1B1 PAFAH1B2 PAFAH1B3 PAFAH2 PAH PAICS PAIP2 PAK1 PALB2 PALD1 PALS1 PAM PAM16 PAN2
PAN3 PANK1 PANK2 PANK3 PANO1 PANX1 PAPLN PAPOLA PAQR4 PAQR7 PARAIL PARD6B PARK7 PARL PARM1 PARN PARP11 PARP14 PARP16 PARP2 PARP3 PARP6 PATL1 PATZ1 PAXBP1
PAXBP1-AS1 PBK PBLD PBX2 PBX3 PC PCBD2 PCBP1 PCBP1-AS1 PCBP2 PCBP4 PCCA PCCB PCDH1 PCDH9 PCDHB2 PCED1A PCF11 PCGF1 PCGF3-AS1 PCGF5 PCGF6 PCID2 PCIF1 PCK2
PCLAF PCMT1 PCNA PCNP PCNX1 PCNX3 PCNX4 PCNX4-DT PCOLCE PCSK4 PCSK5 PCSK6-AS1 PCTP PCYT1A PDAP1 PDCD10 PDCD11 PDCD2 PDCD5 PDCD6 PDCD7 PDCL3 PDE11A PDE2A PDE2A-AS1
PDE4A PDE4DIPP6 PDE6D PDE7A PDE8A PDE9A PDGFB PDGFC PDGFRB PDHX PDIA3 PDIA4 PDIA5 PDK1 PDK2 PDLIM1 PDP2 PDPK1 PDRG1 PDS5B PDSS1 PDXK PDXP PDXP-DT PDYN
PEAK1 PEBP1 PECAM1 PECR PEDS1 PEDS1-UBE2V1 PEG3 PELATON PELI1 PELO-AS1 PELP1 PELP1-DT PEMT PER2 PERP PES1 PET117 PEX1 PEX12 PEX13 PEX14 PEX16 PEX2 PEX3 PEX39
PEX6 PFAS PFDN1 PFDN2 PFDN4 PFDN5 PFKFB3 PFKFB3-AS1 PFKFB4 PFKM PFN1 PFN2 PFN4 PGAM1 PGAP1 PGAP2 PGBD1 PGBD4 PGC PGD PGGT1B PGLS-DT PGLYRP2 PGM2L1 PGRMC2
PGS1 PHACTR2 PHACTR4 PHB1 PHC1 PHETA1 PHF12 PHF13 PHF14 PHF19 PHF20 PHF20L1 PHF21A PHF23 PHF3 PHF7 PHGDH PHIP PHKB PHKG1 PHKG2 PHLDA1 PHLDA1-AS1 PHLDA2 PHLDB1
PHLPP1 PHOSPHO2 PHRF1 PHTF1 PHTF2 PHYH PHYHIPL PI16 PI4K2A PI4KA PIAS1 PIAS3 PIAS4 PIBF1 PICALM PICART1 PIDD1 PIERCE2 PIEZO1 PIF1 PIGB PIGBOS1 PIGC PIGG PIGH
PIGK PIGL PIGM PIGO PIGO-AS1 PIGU PIGV PIGW PIH1D2 PIK3C2B PIK3CA PIK3CA-DT PIK3IP1 PIK3R1 PIK3R2 PIK3R3 PIK3R4 PIKFYVE PIM1 PINK1 PINX1 PIP4K2B PIP4P1 PIP5K1A PIP5KL1
PIPOX PIR PISD PITHD1 PITPNC1 PITPNM3 PITX1 PITX1-AS1 PJA2 PJVK PKD1L2 PKD1P6 PKD2 PKDCC PKHD1L1 PKIB PKIG PKM PKMYT1 PKN2 PKN3 PKP4 PKP4-AS1 PLA2G4C PLA2G4D
PLA2G6 PLAC8 PLAGL1 PLAUR PLCB1-IT1 PLCD1 PLCD3 PLCG1 PLCH1 PLD3 PLEC PLEKHA3 PLEKHA5 PLEKHA6 PLEKHA7 PLEKHA8 PLEKHA8P1 PLEKHB1 PLEKHB2 PLEKHF2 PLEKHG2 PLEKHG5 PLEKHG6 PLEKHJ1 PLEKHM1
PLEKHM3 PLEKHN1 PLEKHO1 PLEKHO2 PLIN2 PLIN3 PLK1 PLK3 PLK4 PLOD1 PLOD2 PLOD3 PLPP6 PLS1 PLSCR4 PLXDC1 PLXNA2 PLXNB1 PLXND1 PMEL PMFBP1 PMPCB PMS1 PMS2 PMS2CL
PMS2P3 PMS2P4 PMVK PNCK PNISR PNKD PNN PNO1 PNPLA6 PNPLA8 PNPO PNPT1 PNRC1 PNRC2 POC1B-GALNT4 PODNL1 POFUT1 POFUT3 POFUT4 POGZ POLA1 POLA2 POLD1 POLD3 POLD4
POLDIP2 POLDIP3 POLE POLE2 POLE3 POLE4 POLG POLG-DT POLG2 POLH POLI POLK POLN POLQ POLR1A POLR1B POLR1C POLR1F POLR1G POLR1H POLR1HASP POLR2B POLR2C POLR2F-AS1 POLR2H
POLR2I POLR2J4 POLR2M POLR3A POLR3B POLR3C POLR3D POLR3E POLR3F POLR3G POLR3GL POLR3K POM121C POM121L2 POMGNT2 POMP POMT2 PON3 POP1 POP4 POR POU2AF1 POU2AF3 POU2F1 POU6F1
PPA1 PPA2 PPARD PPARG PPARGC1A PPAT PPCDC PPCS PPFIBP1 PPFIBP2 PPHLN1 PPIA PPIAP68 PPID PPIF PPIG PPIH PPIL3 PPIL4 PPIL6 PPIP5K2 PPL PPM1A PPM1B PPM1D
PPM1F PPM1H PPM1K PPM1K-DT PPM1N PPOX PPP1CB PPP1R10 PPP1R11 PPP1R12A PPP1R12B PPP1R12C PPP1R13L PPP1R14B PPP1R14B-AS1 PPP1R15A PPP1R15B PPP1R21 PPP1R26 PPP1R35 PPP1R37 PPP1R3C PPP1R3D PPP1R3E PPP1R8
PPP1R9A PPP2CB PPP2R1A PPP2R3B PPP2R3C PPP2R5A PPP2R5B PPP2R5C PPP2R5D PPP2R5E PPP3CB PPP3CB-AS1 PPP3R1 PPP4R2 PPP4R3B PPP5D1P PPP6C PPP6R1 PPP6R2 PPP6R3 PPRC1 PPT1 PPT2 PPT2-EGFL8 PPWD1
PRAG1 PRAME PRAME-AS PRANCR PRCC PRCP PRDM10 PRDM10-DT PRDM11 PRDM16 PRDM4 PRDX1 PRDX4 PREB PRELID2 PRELID3A PRELP PREP PREPL PREX1 PRIM2 PRKAB1 PRKAB2 PRKAG1 PRKAR1A
PRKAR2A-AS1 PRKAR2B PRKCA PRKCE PRKCG PRKCH PRKCI PRKCSH PRKCZ PRKD1 PRKDC PRKG1-AS1 PRKN PRKRA PRKRIP1 PRLR PRMT1 PRMT2 PRMT2IP PRMT3 PRMT5 PRMT5-DT PRMT7 PRNP PROC
PROCA1 PROCR PRORP PRORSD1P PROS1 PROSER1 PROX1 PROX1-AS1 PROZ PRPF18 PRPF3 PRPF31 PRPF38A PRPF38B PRPF39-DT PRPF4 PRPF40A PRPF40B PRPF6 PRPF8 PRPSAP1 PRR11 PRR12 PRR13 PRR14
PRR14L PRR29-AS1 PRR3 PRR5 PRR7 PRRC1 PRRC2A PRRC2B PRRC2C PRRG2 PRRT1 PRRT1B PRRT2 PRRT3-AS1 PRSS23 PRSS27 PRSS30P PRTG PRXL2A PRXL2B PSAP PSAT1 PSCA PSD2-AS1 PSD3
PSEN1 PSENEN PSIP1 PSMA1 PSMA2 PSMA2P3 PSMA5 PSMA6 PSMB1 PSMB10 PSMB2 PSMB3 PSMB4 PSMB6 PSMB7 PSMB8 PSMB9 PSMC2 PSMC3 PSMC3IP PSMC4 PSMC5 PSMC6 PSMD1 PSMD11
PSMD12 PSMD13 PSMD14 PSMD14-DT PSMD3 PSMD4 PSMD5 PSMD6 PSMD7 PSMD7-DT PSMD9 PSME1 PSME2 PSME3 PSME3IP1 PSMF1 PSMG1 PSMG2 PSMG3 PSMG3-AS1 PSMG4 PSORS1C1 PSPH PSRC1 PSTK
PSTPIP1 PTAR1 PTBP1 PTCD1 PTCD3 PTCH1 PTDSS1 PTEN PTGDR2 PTGES2 PTGES2-DT PTGES3 PTGES3L PTGES3L-AARSD1 PTGR1 PTGR2 PTK2 PTK2B PTK6 PTK7 PTMA PTMS PTPA PTPN1 PTPN11
PTPN12 PTPN14 PTPN23 PTPN4 PTPN6 PTPN7 PTPRG PTPRH PTPRK PTRH1 PTRH2 PTRHD1 PUM1 PUM3 PURA PURB PUS1 PUS10 PUS7 PUS7L PUSL1 PVR PWP1 PWWP2B PXMP2
PXN-AS1 PXT1 PYCR1 PYCR2 PYGB PYGL PYGO2 PYM1 PYURF QARS1 QKI QRICH1 QSER1 QTGAL QTMAN QTRT1 R3HCC1 R3HCC1L R3HDM1 R3HDM2 R3HDM2-DT R3HDML R3HDML-AS1 RAB10 RAB11A
RAB11FIP3 RAB11FIP5 RAB12 RAB13 RAB14 RAB17 RAB17-DT RAB18 RAB1A RAB1B RAB20 RAB26 RAB27A RAB2B RAB30 RAB30-DT RAB32 RAB37 RAB3B RAB3D RAB3GAP2 RAB3IL1 RAB3IP RAB3IP-DT RAB42
RAB5B RAB5C RAB5IF RAB6A RAB7A RAB8B RABAC1 RABEP2 RABEPK RABGAP1 RABGAP1L RABGAP1L-DT RABGGTA RABGGTB RABL3 RAC1 RACK1 RAD1 RAD17 RAD18 RAD21 RAD21L1 RAD23A RAD23B RAD50
RAD51 RAD51-AS1 RAD51AP1 RAD51D RAD52 RAD54L RAD9A RAD9B RADX RAE1 RAF1 RAG1 RALB RALGAPA1 RALGAPB RALGDS RALGPS2 RALY RAN RANBP1 RANBP2 RANBP6 RANBP9 RANGRF RAP1GAP
RAP2A RAP2C RAPGEF3 RAPGEFL1 RAPH1 RARA RARA-AS1 RARS1 RASAL2 RASAL2-AS1 RASGRF2 RASGRP3 RASL11A RASSF4 RASSF7 RASSF8 RASSF8-AS1 RAVER1 RB1 RB1-DT RBBP4 RBBP5 RBBP7 RBBP8 RBBP9
RBCK1 RBIS RBKS RBL1 RBL2 RBM12 RBM14 RBM14-RBM4 RBM15 RBM17 RBM23 RBM25 RBM26 RBM27 RBM27-POU4F3 RBM28 RBM38 RBM39 RBM45 RBM47 RBM48 RBM5 RBM6 RBM7 RBM8A
RBMXL1 RBP1 RBPJ RBPJL RBPMS-AS1 RBSN RBX1 RC3H1 RC3H1-DT RC3H2 RCAN1 RCC1 RCC1L RCC2 RCC2-AS1 RCE1 RCHY1 RCL1 RCOR1 RCOR3 RDH11 REEP5 REEP6 REL REL-DT
RELL1 RELT REPIN1 REPS1 RER1 RERE RETREG2 RETSAT REV1 REV3L REX1BD REXO1 REXO4 REXO5 RFC2 RFC3 RFC4 RFESD RFK RFPL2 RFT1 RFWD3 RFX1 RFX2 RFXANK
RGL2 RGP1 RGS14 RGS19 RGS20 RGS3 RGS5 RHBDD3 RHBDF1 RHBDF2 RHBG RHCE RHEX RHOA RHOB RHOBTB3 RHOC RHOF RHOG RHOJ RHOQ RHOT1 RHOT2 RIC8A RIDA
RIF1 RIGI RIN1 RING1 RINT1 RIOK1 RIOK3 RIPK2 RIPOR1 RIPOR3-AS1 RIT1 RITA1 RLF RMDN1 RMDN2 RMDN3 RMI1 RMI2 RMND1 RMND5B RMP24 RMRP RN7SK RN7SKP114 RN7SKP152
RN7SKP16 RN7SL160P RN7SL2 RN7SL296P RN7SL3 RN7SL310P RN7SL371P RN7SL521P RN7SL612P RN7SL688P RN7SL774P RN7SL832P RNA5S17 RNA5SP146 RNA5SP283 RNA5SP40 RNA5SP493 RNASE11 RNASE4 RNASEH1 RNASEH1-DT RNASEH2B RNASEH2C RNASEK RNASEK-C17orf49
RND2 RNF103 RNF103-CHMP3 RNF111 RNF115 RNF121 RNF122 RNF123 RNF130 RNF139 RNF139-DT RNF14 RNF141 RNF144B RNF146 RNF149 RNF157-AS1 RNF166 RNF167 RNF168 RNF181 RNF185 RNF187 RNF207 RNF216
RNF216P1 RNF220 RNF225 RNF24 RNF25 RNF31 RNF32 RNF38 RNF4 RNF40 RNF41 RNF43 RNF6 RNF7 RNF8 RNFT1 RNFT1-DT RNFT2 RNPC3 RNPC3-DT RNU1-103P RNU1-38P RNU11 RNU2-17P RNU2-2
RNU2-63P RNU4-2 RNU4ATAC RNU5A-8P RNU5B-1 RNU5D-1 RNU5E-1 RNU5E-6P RNU6-1137P RNU6-1276P RNU6-1309P RNU6-288P RNU6-323P RNU6-377P RNU6-430P RNU6-482P RNU6-563P RNU6-611P RNU6-643P RNU6-675P RNU6-692P RNU6-7 RNU6-743P RNU6-8 RNU6-874P
RNU6-880P RNU6-881P RNU6-890P RNU6-9 RNU6ATAC RNU6ATAC17P RNU7-104P RNU7-196P RNU7-27P RNVU1-21 RNVU1-2A RNVU1-3 RNVU1-34 RNVU1-4 RNY1P9 RNY4P10 ROBO3 ROCK1 ROCK2 ROGDI ROMO1 ROPN1L RORA-AS1 RPA2 RPAP1
RPAP2 RPE RPF1 RPF2 RPGR RPGRIP1L RPL10A RPL11 RPL12 RPL13 RPL13P2 RPL13P5 RPL15 RPL17 RPL17-C18orf32 RPL18 RPL18A RPL19 RPL21 RPL21P117 RPL21P25 RPL22 RPL23 RPL23A RPL23AP23
RPL23AP79 RPL23AP81 RPL24 RPL26 RPL26L1 RPL26L1-AS1 RPL27 RPL27A RPL28 RPL29 RPL3 RPL31 RPL32 RPL32P27 RPL32P3 RPL34 RPL34-DT RPL35 RPL35A RPL35AP17 RPL36 RPL36P8 RPL37 RPL37A RPL37A-DT
RPL38 RPL4 RPL41 RPL6 RPL7 RPL7P3 RPL9P14 RPLP0 RPLP2 RPN2 RPP14 RPP25L RPP40 RPPH1 RPRD1A RPRD1B RPRD2 RPRM RPS10 RPS10-NUDT3 RPS11 RPS12 RPS13 RPS14 RPS15
RPS15A RPS16 RPS16P2 RPS17 RPS18 RPS19 RPS19BP1 RPS20 RPS21 RPS21-DT RPS23 RPS24 RPS25 RPS26 RPS27 RPS27A RPS29 RPS2P37 RPS3 RPS3A RPS4XP16 RPS4Y1 RPS6KA5 RPS6KB1 RPS6KB2
RPS6KC1 RPS7 RPS8 RPS9 RPSAP31 RPTOR RPUSD4 RRAGA RRAGC RRAGC-DT RRAS RRBP1 RREB1 RRM1 RRM2B RRN3 RRP1 RRP12 RRP15 RRP1B RRP8 RRP9 RRS1 RRS1-DT RSBN1
RSBN1L RSF1 RSL1D1 RSL24D1 RSPH4A RSPRY1 RSRC1 RSRC2 RSRP1 RSU1 RTCB RTEL1 RTEL1-TNFRSF6B RTKN RTL10 RTN4 RTRAF RTTN RUBCN RUFY1 RUFY2 RUFY3 RUFY4 RUNDC1 RUSC1
RUSC2 RUSF1 RUSF1-DT RUVBL1 RUVBL2 RWDD1 RWDD4 RXFP4 RXRA RXRB RYK S100A1 S100A11 S100A13 S100A16 S100A2 S100A4 S100P S100PBP S1PR4 SAC3D1 SACK1A SACK1D SACM1L SAE1
SAFB2 SALL1 SALL2 SAMD10 SAMD14 SAMD3 SAMD4B SAMD8 SAMHD1 SAMSN1 SAP130 SAP18 SAP30L SAP30L-AS1 SAR1A SAR1B SARAF SARDH SARNP SARS2 SART1 SASS6 SAT1 SAT1-DT SAT2
SATB2 SATB2-AS1 SAV1 SAXO4 SAYSD1 SBDS SBDSP1 SBK2 SBNO1 SBNO2 SCAANT1 SCAF11 SCAF8 SCAI SCAMP1 SCAMP1-AS1 SCAMP2 SCAMP3 SCAND1 SCAND3 SCAND3-AS1 SCAP SCARNA13 SCARNA16 SCARNA2
SCD SCFD1 SCFD2 SCG2 SCGN SCIN SCIRT SCLT1 SCN1A SCN2A SCN3A SCN4B SCN9A SCNN1A SCNN1G SCO2 SCP2 SCRN2 SCRN3 SCUBE1 SCYL1 SCYL2 SCYL3 SDAD1 SDAD1P1
SDC2 SDCBP SDCBP2 SDHAF1 SDHAF3 SDHAP1 SDHAP2 SDHAP3 SDHB SDHD SDK2 SDR39U1 SEC11A SEC13 SEC14L1 SEC14L5 SEC16A SEC22A SEC22B SEC22C SEC23A SEC23A-AS1 SEC23B SEC23IP SEC24A
SEC24B SEC24C SEC61B SEC62 SEC63 SECISBP2 SECISBP2L SEH1L SEL1L3 SELENOH SELENOM SELENOP SELL SEM1 SEMA3C SEMA4B SEMA4C SEMA4G SEMA6A SENP1 SENP2 SENP7 SENP8 SEPHS2 SEPSECS
SEPTIN1 SEPTIN10 SEPTIN11 SEPTIN12 SEPTIN2 SEPTIN7 SEPTIN7-DT SEPTIN7P13 SEPTIN8 SEPTIN9 SERAC1 SERBP1 SERGEF SERP1 SERPINA1 SERPINA10 SERPINA11 SERPINA3 SERPINA6 SERPINB6 SERPINC1 SERPINE1 SERPINF1 SERPINF2 SERPINH1
SERPINI1 SERTAD2 SESN1 SET SETD1A SETD3 SETD4 SETD5 SETD9 SETDB1 SETMAR SETX SEZ6L2 SF1 SF3A2 SF3A3 SF3A3P1 SF3B3 SF3B5 SF3B6 SFR1 SFRP4 SFSWAP SFXN2 SFXN5
SGF29 SGK2 SGMS2 SGPL1 SGPP1 SH2B1 SH2B3 SH2D3C SH2D6 SH3BGR SH3BGRL2 SH3BP1 SH3BP4 SH3BP5L SH3D19 SH3GL1 SH3GLB1 SH3TC1 SH3YL1 SHANK2 SHARPIN SHB SHBG SHC1 SHCBP1
SHFL SHH SHISA5 SHLD1 SHLD3 SHMT2 SHOC2 SHPRH SIAE SIAH1 SIAH2 SIDT2 SIGMAR1 SIKE1 SIL1 SIN3B SINHCAF SIPA1 SIPA1L1 SIRAL1 SIRT3 SIRT4 SIRT6 SIRT7 SIX1
SIX4 SIX5 SKA1 SKA3 SKIC2 SKIC3 SKIDA1 SKOR1-AS1 SKP1 SLAIN2 SLBP SLC10A7 SLC11A1 SLC11A2 SLC12A4 SLC12A5 SLC13A3 SLC13A5 SLC14A2 SLC15A4 SLC16A3 SLC16A5 SLC17A5 SLC18B1 SLC19A2
SLC1A4 SLC1A5 SLC20A1 SLC20A2 SLC22A11 SLC22A23 SLC22A4 SLC23A2 SLC24A1 SLC25A10 SLC25A11 SLC25A12 SLC25A15 SLC25A16 SLC25A19 SLC25A21-AS1 SLC25A23 SLC25A25 SLC25A26 SLC25A28 SLC25A32 SLC25A36 SLC25A37 SLC25A38 SLC25A4
SLC25A40 SLC25A44 SLC25A45 SLC25A51 SLC25A6 SLC26A6 SLC27A1 SLC27A5 SLC28A2-AS1 SLC29A1 SLC29A2 SLC29A3 SLC2A1 SLC2A1-DT SLC2A10 SLC2A11 SLC2A14 SLC2A4RG SLC2A9-AS1 SLC30A5 SLC30A6 SLC30A6-DT SLC33A1 SLC33A2 SLC34A1
SLC35A1 SLC35A2 SLC35A3 SLC35A5 SLC35B1 SLC35B2 SLC35B3 SLC35B4 SLC35D2 SLC35E3 SLC35F1 SLC35F5 SLC35F6 SLC35H1 SLC36A1 SLC37A3 SLC37A4 SLC38A1 SLC38A10 SLC38A12 SLC38A2 SLC38A2-AS1 SLC38A4-AS1 SLC38A6 SLC38A7
SLC39A10 SLC39A11 SLC39A13 SLC39A14 SLC39A3 SLC39A4 SLC39A5 SLC39A6 SLC39A7 SLC39A9 SLC3A2 SLC40A1 SLC41A2 SLC43A1 SLC44A1 SLC44A3-AS1 SLC44A4 SLC45A4 SLC49A3 SLC49A4 SLC4A1AP SLC52A3 SLC5A2 SLC5A6 SLC60A1
SLC60A2 SLC60A2-DT SLC61A1 SLC66A3 SLC67A2 SLC68A1 SLC68A2P SLC6A12 SLC71A1 SLC7A11 SLC7A6 SLC7A6OS SLC7A7 SLC8B1 SLC9A1 SLC9A6 SLC9A8 SLC9B2 SLC9D1 SLCO2B1 SLFN5 SLMAP SLTM SLU7 SLX4
SLX9 SMAD1 SMAD2 SMAD3 SMAD3-AS1 SMAD5 SMAD6 SMAD7 SMAGP SMARCA5 SMARCAD1 SMARCAD1-DT SMARCAL1 SMARCC1 SMARCD1 SMARCD2 SMC2 SMC3 SMC4 SMC5 SMG1P1 SMG1P3 SMG1P5 SMG5 SMG6
SMG7 SMG7-AS1 SMG8 SMIM12 SMIM13 SMIM14 SMIM14-DT SMIM15 SMIM19 SMIM2-AS1 SMIM20 SMIM22 SMIM24 SMIM26 SMIM30 SMIM5 SMNP SMOX SMPD2 SMPD3 SMPD4 SMPD4BP SMTN SMUG1 SMYD5
SNAI3-AS1 SNAP23 SNAP29 SNAP47 SNAPC3 SNAPC5 SNAPIN SNF8 SNHG1 SNHG10 SNHG11 SNHG15 SNHG16 SNHG17 SNHG19 SNHG20 SNHG21 SNHG25 SNHG29 SNHG3 SNHG32 SNHG5 SNHG7 SNORA13 SNORA21
SNORA21B SNORA50C SNORA51 SNORA57 SNORA60 SNORA71D SNORA73A SNORA73B SNORA75 SNORA7A SNORA80B SNORC SNORD101 SNORD104 SNORD110 SNORD121B SNORD12C SNORD13D SNORD15A SNORD1B SNORD25 SNORD26 SNORD27 SNORD38A SNORD38B
SNORD3J SNORD42B SNORD43 SNORD45C SNORD51 SNORD52 SNORD54 SNORD55 SNORD58B SNORD60 SNORD84 SNORD86 SNORD95 SNORD96A snoZ196 SNRNP200 SNRNP25 SNRNP27 SNRNP35 SNRNP40 SNRNP70 SNRPA SNRPB SNRPB2 SNRPC
SNRPD1 SNRPD2 SNRPD3 SNRPE SNRPGP12 SNTB1 SNTB2 SNU13 SNX1 SNX10 SNX11 SNX12 SNX13 SNX14 SNX15 SNX16 SNX17 SNX18 SNX21 SNX25 SNX29 SNX30 SNX30-DT SNX31 SNX33
SNX5 SNX6 SNX7 SNX8 SNX9 SOAT1 SOAT2 SOCS1 SOCS2 SOCS3 SOCS5 SOCS6 SOD2 SORBS3 SORT1 SOS1 SOWAHB SOWAHC SOX12 SOX18 SOX2-OT SOX5 SOX6 SOX9-AS1 SP100
SP110 SP140L SP3 SP4 SP5 SP7 SPA17 SPACA5 SPACA9 SPAG1 SPAG16 SPAG4 SPAG5 SPAG7 SPAG8 SPAG9 SPAST SPATA2 SPATA20 SPATA24 SPATA2L SPATA33 SPATA41 SPATS2 SPATS2L
SPC25 SPCS1 SPCS3-AS1 SPDL1 SPECC1L SPECC1L-ADORA2A SPEF1 SPEF2 SPEG SPEN SPG11 SPHK1 SPHK2 SPICE1 SPINK1 SPINK4 SPINT2 SPIRE1 SPIRE2 SPMIP4 SPNS1 SPOCD1 SPOCK2 SPON2 SPOP
SPOPL SPPL2A SPRED1 SPRED2 SPRING1 SPRTN SPRY1 SPRY2 SPRY4 SPRYD4 SPSB3 SPTAN1 SPTBN1 SPTBN2 SPTLC1 SPTSSA SPTY2D1 SRARP SRC SRCAP SRCAP-AS1 SRCIN1 SRD5A1 SREBF1 SREBF2
SREK1 SREK1IP1 SREK1IP1P2 SRFBP1 SRGAP1 SRGAP3 SRI SRM SRP19 SRP54 SRP72P2 SRP9 SRR SRRD SRRM1 SRRM2 SRRM2-AS1 SRRM3 SRRM5 SRRT SRSF1 SRSF10 SRSF11 SRSF2 SRSF3
SRSF4 SRSF5 SRSF7 SRSF8 SRSF9 SRXN1 SS18 SSBP1 SSBP2 SSBP3 SSNA1 SSR1 SSRP1 SSU72 SSUH2 ST13 ST3GAL1 ST3GAL2 ST3GAL4 ST3GAL5 ST6GALNAC2 ST6GALNAC6 STAG1 STAG1-DT STAG2
STAG3L4 STAG3L5P STAM2 STAMBP STAP2 STARD13 STARD3 STARD4 STARD5 STARD6 STARD7 STAT1 STAT2 STAT3 STAT4 STAT4-AS1 STAT6 STAU1 STC2 STEAP2 STEAP2-AS1 STEAP3 STIL STIM1 STIM2
STIM2-AS1 STING1 STK10 STK11IP STK17A STK24 STK25 STK3 STK32C STK33 STK35 STK36 STK38L STK4 STK4-DT STK40 STMN3 STN1 STOM STOML2 STPG1 STPG4 STRADA STRADB STRAP
STRBP STRIP1 STRN STRN3 STRN4 STT3A STT3A-AS1 STT3B STUM STX10 STX16 STX16-NPEPL1 STX17 STX18 STX18-AS1 STX1B STX2 STX3 STX4 STX5 STX5-DT STX6 STX7 STX8 STXBP1
STXBP2 STXBP3 STXBP4 STXBP5 STXBP5-AS1 STXBP6 STYXL1 SUB1 SUCLA2 SUCLG1 SUDS3 SUFU SUGCT SUGP2 SUGT1 SUGT1-DT SULF2 SULT1A1 SULT1A2 SULT1B1 SULT2A1 SULT2B1 SULT6B1 SUMO1 SUMO2
SUN2 SUOX SUPT3H SUPT4H1 SUPT7L SUPV3L1 SURF4 SURF6 SUSD6 SVBP SVIL SVIL-AS1 SVIP SVOP SWT1 SYAP1 SYCE3 SYCP3 SYDE2 SYF2 SYMPK SYNCRIP SYNGAP1 SYNJ1 SYNJ2
SYP SYS1 SYS1-DBNDD2 SYT7 SYTL1 SYVN1 SZRD1 SZT2 TAB1 TAB2 TAB3 TACC2 TACC3 TACO1 TACR1 TACR1-AS1 TADA1 TADA3 TAF11 TAF13 TAF15 TAF1A TAF1B TAF1C TAF1D
TAF2 TAF3 TAF4 TAF5 TAF5L TAF6 TAF7 TAF8 TAF9 TAFA2 TAMM41 TANGO6 TANK TAOK1 TAOK2 TAP2 TAPBP TARS1 TARS2 TARS3 TAS1R1 TASOR2 TAT-AS1 TATDN1 TATDN2
TATDN3 TBC1D12 TBC1D13 TBC1D14 TBC1D16 TBC1D17 TBC1D19 TBC1D20 TBC1D22A TBC1D22B TBC1D23 TBC1D31 TBC1D32 TBC1D4 TBC1D5 TBC1D8 TBC1D8-AS1 TBC1D8B TBCB TBCC TBCD TBCK TBK1 TBL1X TBL3
TBP TBPL1 TCAF1 TCAIM TCAM1P TCEA1 TCEA2 TCERG1 TCF12 TCF25 TCF3 TCF7L2 TCFL5 TCHP TCP1 TCP11L2 TCTA TCTN1 TCTN3 TDG TDP1 TDRD10 TDRD3 TDRD7 TDRKH
TDRKH-AS1 TEAD1 TEAD3 TEAD4 TECPR1 TECPR2 TEDC1 TEDC2 TEFM TENM3 TENT2 TENT4A TENT5A TENT5B TEP1 TEPSIN TERF1 TERF2 TESC TESK1 TESK2 TET1 TET2 TEX10 TEX14BP
TEX2 TEX22 TEX261 TEX264 TEX38 TF TFAP4 TFB1M TFCP2 TFDP1 TFE3 TFEB TFF3 TFIP11 TFIP11-DT TFPI TFPT TFRC TGFB1 TGFBI TGFBR2 TGFBR3 TGIF1 TGIF2 TGM2
TGM4 TGM5 TGOLN2 TGS1 THADA THAP1 THAP10 THAP12 THAP2 THAP5 THAP6 THAP8 THBS3 THBS3-AS1 THBS4 THEM4 THEM6 THG1L THNSL1 THOC2 THOC5 THOP1 THPO THRAP3 THSD4
THTPA THUMPD1 THUMPD3 TIA1 TIAL1 TIGAR TIGD1 TIGD2 TIGD4 TIGD5 TIGD6 TILRLS TIMCC TIMELESS TIMM10 TIMM13 TIMM17A TIMM29 TIMM50 TIMM8A TIMM8B TIMMDC1 TIMP1 TINAGL1 TIPARP
TIPIN TIPRL TJAP1 TJP1 TJP2 TJP3 TK1 TK2 TKFC TKT TLCD1 TLCD3B TLDC2 TLE1 TLE2 TLE3 TLK1 TLK2 TLN1 TLX2 TM2D2 TM4SF1 TM4SF1-AS1 TM4SF5 TM7SF2
TM7SF3 TM9SF1 TM9SF4 TMA16 TMA7 TMBIM1 TMBIM6 TMC4 TMC6 TMC7 TMCC1 TMCC1-DT TMCO1 TMCO6 TMED1 TMED10 TMED2 TMED4 TMED5 TMED7 TMED7-TICAM2 TMEM101 TMEM105 TMEM106A TMEM114
TMEM116 TMEM117 TMEM123 TMEM126A TMEM127 TMEM128 TMEM129 TMEM132A TMEM132B TMEM135 TMEM144 TMEM14A TMEM14B TMEM14B-DT TMEM14C TMEM150A TMEM150B TMEM161A TMEM161B TMEM161B-DT TMEM164 TMEM167A TMEM167B TMEM167B-DT TMEM170A
TMEM177 TMEM179B TMEM18 TMEM181 TMEM182 TMEM183A TMEM184A TMEM185B TMEM191A TMEM192 TMEM198 TMEM198B TMEM200A TMEM205 TMEM209 TMEM216 TMEM217 TMEM219 TMEM222 TMEM230 TMEM231 TMEM237 TMEM242 TMEM248 TMEM250
TMEM256 TMEM259 TMEM260 TMEM267 TMEM268 TMEM272 TMEM30A-DT TMEM33 TMEM37 TMEM39B TMEM41A TMEM44 TMEM45A TMEM50A TMEM51 TMEM51-AS1 TMEM53 TMEM60 TMEM62 TMEM63A TMEM63B TMEM68 TMEM69 TMEM72 TMEM74B
TMEM79 TMEM86B TMEM87A TMEM87B TMEM8B TMEM9 TMEM91 TMEM94 TMEM98 TMOD3 TMPOP2 TMPRSS5 TMT1B TMTC2 TMTC3 TMUB2 TMX4 TNFAIP1 TNFAIP3 TNFRSF10D TNFRSF12A TNFRSF19 TNFRSF1A TNFRSF21 TNFRSF25
TNFSF12 TNFSF12-TNFSF13 TNFSF14 TNFSF4 TNFSF9 TNIP1 TNK2 TNKS TNNC2 TNPO1 TNPO2 TNPO3 TNRC18 TNRC6A TNRC6B TNRC6C TNS1 TNS2 TNS2-AS1 TNS3 TNS4 TOB1 TOB1-AS1 TOB2 TOGARAM1
TOM1L1 TOM1L2 TOMM20L TOMM22 TOMM40 TOMM40L TOMM5 TOMM6 TOP1MT TOP2A TOP3B TOP6BL TOR1AIP1 TOR1B TOR2A TOR3A TOR4A TOX3 TOX4 TP53 TP53BP2 TP53I3 TP53INP2 TP53RK TP53TG1
TPCN1 TPD52 TPD52L1 TPD52L2 TPGS1 TPGS2 TPH2 TPI1 TPI1P2 TPK1 TPM3 TPM4 TPMT TPP2 TPR TPRG1 TPRKB TPRN TPT1 TPTEP1 TPX2 TRA2A TRA2B TRABD2B TRAF3IP2-AS1
TRAF4 TRAF5 TRAF7 TRAFD1 TRAK2 TRAM1 TRAM2 TRAM2-AS1 TRAPPC11 TRAPPC12 TRAPPC13 TRAPPC2B TRAPPC2L TRAPPC3 TRAPPC4 TRAPPC5 TRAPPC6B TRAPPC8 TRAPPC9 TRAV10 TRAV13-1 TRAV2 TRAV22 TRAV8-6 TRAV9-2
TRBV14 TRDJ2 TRDMT1 TRDV1 TRGV1 TRGV2 TRGV7 TRIAP1 TRIB1 TRIB3 TRIM14 TRIM15 TRIM16 TRIM17 TRIM23 TRIM25 TRIM27 TRIM29 TRIM35 TRIM37 TRIM38 TRIM39 TRIM41 TRIM44 TRIM45
TRIM46 TRIM47 TRIM56 TRIM59 TRIM65 TRIM74 TRIO TRIP10 TRIP11 TRIP12 TRIP4 TRIQK TRIR TRIT1 TRMT1 TRMT10A TRMT10B TRMT10C TRMT11 TRMT13 TRMT1L TRMT2A TRMT44 TRMT5 TRMT61B
TRMU TRNAU1AP TRNP1 TRNT1 TROAP TRPC4AP TRPV2 TRPV3 TRUB2 TSACC TSC1 TSC22D1 TSC22D4 TSEN15 TSEN34 TSFM TSG101 TSGA10 TSHZ1 TSHZ2 TSKU TSKU-AS1 TSLIG1 TSLIG2 TSLIG3B
TSLIG3C TSN TSNAX TSNAX-DISC1 TSNAX-DT TSPAN10 TSPAN13 TSPAN14 TSPAN17 TSPAN31 TSPAN4 TSPEAR-AS1 TSPOAP1 TSPOAP1-AS1 TSR1 TSR2 TSSC4 TSTD2 TTBK2 TTC12 TTC12-DT TTC13 TTC14 TTC14-DT TTC16
TTC19 TTC21B TTC23L TTC23L-AS1 TTC32 TTC33 TTC38 TTC39A TTC39B TTC4 TTC41P TTC5 TTC7A TTC8 TTC9C TTI1 TTI2 TTK TTL TTLL1 TTLL11 TTLL12 TTLL4 TTLL5 TTLL6
TTLL9 TTYH1 TUBA1B TUBA1C TUBA3FP TUBA4A TUBB TUBB2B TUBB3 TUBB4B TUBD1 TUBG2 TUBGCP3 TUBGCP4 TUBGCP6 TUFM TUFT1 TULP3 TUT1 TUT7 TVP23B TWF2 TWF2-DT TXLNA TXN2
TXNDC11 TXNDC12 TXNDC16 TXNDC17 TXNDC9 TXNIP TXNL1 TXNL4B TXNRD2 TYK2 TYMP TYMS TYRO3 TYSND1 TYW1 TYW3 TYW5 TZMP1 U2AF1L4 U2AF2 U2SURP U2SURP-AS1 U47924.2 U73169.1 U91324.1
U95743.1 UBA1 UBA2 UBA5 UBA52 UBA6 UBA6-DT UBALD1 UBAP2 UBAP2L UBB UBC UBE2B UBE2D2 UBE2D3 UBE2E3 UBE2F UBE2F-SCLY UBE2G1 UBE2I UBE2L3 UBE2L6 UBE2M UBE2O UBE2Q1
UBE2Q2P1 UBE2T UBE2V1 UBE2V1P4 UBE2V2 UBE2Z UBE3A UBE3B UBE3D UBE4A UBE4B UBFD1 UBIAD1 UBL7 UBL7-DT UBN2 UBOX5 UBQLN4 UBR2 UBR7 UBTF UBXN1 UBXN2A UBXN2B UBXN4
UBXN6 UBXN7 UBXN8 UCHL3 UCHL5 UCK2 UCKL1 UCP2 UEVLD UFC1 UFD1 UFM1 UFSP2 UGCG UGDH UGDH-AS1 UGGT1 UGGT2 UGT1A11P UGT2A3 UHRF2 UICLM UIMC1 ULK4 UNC13D
UNC45A UNC5CL UNC93B1 UNKL UNKL-AS1 UPF1 UPF2 UPF3A UPP2 UPP2-IT1 UQCC1 UQCC2 UQCC3 UQCC6 UQCR11 UQCRC1 UQCRC2 UQCRQ URB1 UROD UROS USB1 USE1 USF3 USO1
USP1 USP10 USP14 USP15 USP16 USP2 USP2-AS1 USP20 USP22 USP24 USP25 USP3 USP3-AS1 USP30 USP32 USP34 USP34-DT USP35 USP36 USP38 USP38-DT USP39 USP4 USP40 USP42
USP47 USP49 USP53 USP54 USP6NL-AS1 USP7 USP7-AS1 USP9X USPL1 UTP11 UTP15 UTP18 UTP23 UTP25 UTP3 UTP4 UTP6 UTRN UTS2B UVSSA VAC14 VAMP1 VAMP8 VANGL1 VANGL2
VARS1 VARS2 VASP VAX2 VCF2 VCP VCPIP1 VDAC1 VDAC1P13 VDAC2 VEGFA VESTAR VEZT VGF VGLL4 VIL1 VILL VIM VIRMA VIRMA-DT VKORC1 VMA12 VMA22 VMAC VMP1
VNN3P VOPP1 VPS13B VPS13B-DT VPS13C VPS13D VPS18 VPS25 VPS26A VPS26B VPS28 VPS29 VPS33A VPS33B VPS33B-DT VPS35L VPS36 VPS37A VPS37B VPS37C VPS39 VPS41 VPS45 VPS4A VPS4B
VPS50 VPS51 VPS52 VPS54 VPS72 VPS9D1 VRK1 VRK2 VRK3 VRTN VSIG10 VSNL1 VTA1 VTI1A VTRNA1-1 VTRNA1-3 VWA7 VWA8 VWA8-AS1 WAC WAPL WAPL-DT WARS1 WARS2 WASF1
WASF2 WASH2P WASHC2C WASHC2FP WASHC4 WASHC5 WASL WBP1 WBP2 WDCP WDFY1 WDFY2 WDHD1 WDPCP WDR1 WDR11 WDR11-DT WDR12 WDR19 WDR20 WDR24 WDR25 WDR31 WDR35 WDR35-DT
WDR36 WDR43 WDR45B WDR5 WDR53 WDR54 WDR55 WDR59 WDR5B WDR6 WDR62 WDR7 WDR70 WDR74 WDR75 WDR81 WDR82 WDR83 WDR83OS WDR89 WDR90 WDR91 WDSUB1 WDTC1 WEE1
WEE2-AS1 WFDC3 WHAMM WHR1 WIPF2 WIZ WNK4 WNT2B WRAP53 WRNIP1 WSB1 WSB2 WTAP WTIP WWC1 WWC2 WWC2-AS2 WWP2 XCR1 XKR4-AS1 XNDC1N XPC XPNPEP1 XPNPEP3 XPO1
XPO6 XPOTP1 XRCC4 XRCC5 XRCC6 XRN1 XTBD1 XXYLT1 XYLB YAP1 YARS1 YBEY YDJC YIPF2 YIPF3 YIPF5 YJU2 YKT6 YLPM1 YME1L1 YPEL2 YPEL3 YPEL3-DT YTHDC1 YTHDF1
YTHDF2 YTHDF3 YWHAB YWHAE YWHAQ YWHAZ Y_RNA Z82244.2 Z93930.2 Z93930.3 Z97653.1 Z98752.1 Z99572.1 Z99774.1 Z99916.1 ZAR1L ZBED11 ZBED3 ZBED3-AS1 ZBED5 ZBED5-AS1 ZBED6 ZBED8L ZBTB11 ZBTB12
ZBTB17 ZBTB20 ZBTB22 ZBTB3 ZBTB34 ZBTB35 ZBTB37 ZBTB38 ZBTB39 ZBTB40 ZBTB41 ZBTB45 ZBTB5 ZBTB6 ZBTB7B ZBTB9 ZC2HC1C ZC3H10 ZC3H11A ZC3H12A ZC3H15 ZC3H18 ZC3H4 ZC3H6 ZC3H7A
ZC3HAV1 ZC3HC1 ZCCHC17 ZCCHC2 ZCCHC24 ZCCHC3 ZCCHC4 ZCCHC7 ZCCHC8 ZCCHC9 ZCRB1 ZCWPW1 ZCWPW2 ZDHHC1 ZDHHC11 ZDHHC16 ZDHHC18 ZDHHC24 ZDHHC4 ZDHHC5 ZDHHC6 ZDHHC7 ZEB1 ZEB1-AS1 ZER1
ZFAND1 ZFAND2A ZFAND2B ZFAND3 ZFAND3-DT ZFAND5 ZFAS1 ZFAT ZFC3H1 ZFHX2 ZFHX3 ZFHX3-AS1 ZFP30 ZFP36L1 ZFP37 ZFP62 ZFP69B ZFP90 ZFP91 ZFPL1 ZFPM1 ZFR ZFYVE1 ZFYVE16 ZFYVE19
ZFYVE27 ZGPAT ZGRF1 ZHX1 ZHX1-C8orf76 ZHX3 ZIM2 ZKSCAN1 ZKSCAN3 ZKSCAN4 ZKSCAN5 ZKSCAN8 ZMAT2 ZMIZ1-AS1 ZMPSTE24 ZMYM1 ZMYM4 ZMYM6 ZMYND12 ZMYND8 ZNF100 ZNF101 ZNF106 ZNF112 ZNF114
ZNF133 ZNF138 ZNF140 ZNF142 ZNF143 ZNF143-AS1 ZNF146 ZNF148 ZNF16 ZNF165 ZNF18 ZNF180 ZNF181 ZNF182 ZNF184 ZNF19 ZNF195 ZNF2 ZNF200 ZNF202 ZNF205 ZNF212 ZNF213 ZNF213-AS1 ZNF217
ZNF219 ZNF221 ZNF222 ZNF223 ZNF224 ZNF225 ZNF225-AS1 ZNF226 ZNF227 ZNF23 ZNF232 ZNF232-AS1 ZNF234 ZNF24 ZNF25 ZNF25-DT ZNF250 ZNF251 ZNF256 ZNF260 ZNF263 ZNF268 ZNF271P ZNF274 ZNF276
ZNF280A ZNF280B ZNF280C ZNF280D ZNF282 ZNF283 ZNF286A ZNF292 ZNF296 ZNF3 ZNF304 ZNF311 ZNF318 ZNF319 ZNF322 ZNF324 ZNF326 ZNF333 ZNF335 ZNF337 ZNF337-AS1 ZNF33A ZNF34 ZNF341 ZNF341-AS1
ZNF343 ZNF345 ZNF35 ZNF350 ZNF354A ZNF354B ZNF37A ZNF382 ZNF383 ZNF384 ZNF385A ZNF385B ZNF385C ZNF391 ZNF394 ZNF395 ZNF398 ZNF408 ZNF410 ZNF414 ZNF417 ZNF425 ZNF426 ZNF426-DT ZNF428
ZNF43 ZNF430 ZNF433 ZNF433-AS1 ZNF44 ZNF441 ZNF443 ZNF444 ZNF45 ZNF451 ZNF460 ZNF460-AS1 ZNF461 ZNF473 ZNF48 ZNF484 ZNF487 ZNF490 ZNF491 ZNF500 ZNF503 ZNF503-AS2 ZNF507 ZNF510 ZNF512
ZNF512B ZNF513 ZNF514 ZNF518A ZNF519 ZNF524 ZNF528 ZNF528-AS1 ZNF529 ZNF530 ZNF540 ZNF547 ZNF549 ZNF550 ZNF551 ZNF554 ZNF555 ZNF558 ZNF561 ZNF561-AS1 ZNF562 ZNF564 ZNF565 ZNF566 ZNF567
ZNF569 ZNF56P ZNF570 ZNF571 ZNF572 ZNF573 ZNF574 ZNF575 ZNF576 ZNF579 ZNF580 ZNF581 ZNF584 ZNF585A ZNF585B ZNF587B ZNF589 ZNF593 ZNF600 ZNF606 ZNF606-AS1 ZNF607 ZNF608 ZNF609 ZNF614
ZNF616 ZNF619 ZNF620 ZNF621 ZNF623 ZNF627 ZNF628 ZNF629 ZNF638 ZNF639 ZNF641 ZNF646 ZNF649 ZNF652 ZNF653 ZNF654 ZNF668 ZNF669 ZNF674 ZNF674-AS1 ZNF684 ZNF687 ZNF687-AS1 ZNF688 ZNF689
ZNF692 ZNF696 ZNF704 ZNF706 ZNF708 ZNF710 ZNF713 ZNF714 ZNF721 ZNF737 ZNF740 ZNF747 ZNF76 ZNF763 ZNF764 ZNF765 ZNF766 ZNF767P ZNF768 ZNF77 ZNF770 ZNF773 ZNF775 ZNF775-AS1 ZNF777
ZNF780A ZNF780B ZNF781 ZNF782 ZNF783 ZNF785 ZNF786 ZNF787 ZNF789 ZNF79 ZNF790 ZNF791 ZNF799 ZNF8 ZNF8-DT ZNF8-ERVK3-1 ZNF800 ZNF805 ZNF813 ZNF827 ZNF83 ZNF830 ZNF839 ZNF84 ZNF84-DT
ZNF843 ZNF850 ZNF850-DT ZNF862 ZNF875 ZNF878 ZNF879 ZNF892 ZNF91 ZNF92 ZNFX1 ZNHIT2 ZNHIT3 ZNHIT6 ZNRF1 ZNRF3 ZPR1 ZRANB3 ZSCAN12 ZSCAN16 ZSCAN16-AS1 ZSCAN21 ZSCAN25 ZSCAN26 ZSCAN29
ZSCAN30 ZSCAN31 ZSCAN9 ZSWIM1 ZSWIM3 ZSWIM9 ZUP1 ZW10 ZWILCH ZXDC ZZEF1 ZZZ3
